GO term: apoptotic signaling pathway
Species: Gallus gallus
Database: Gene Ontology annotations
Description: The series of molecular signals which triggers the apoptotic death of a cell. The pathway starts with reception of a signal, and ends when the execution phase of apoptosis is triggered.
Identifier: GO:0097190
Synonyms: apoptotic signalling pathway; induction of apoptosis by extracellular signals
Parent terms: is a signal transduction; part of apoptotic process
Child terms with annotated genes: release of cytochrome c from mitochondria (11); extrinsic apoptotic signaling pathway (35); intrinsic apoptotic signaling pathway (84); mitochondrial outer membrane permeabilization (5)
Aspect: biological process
Evidence codes: IBA biological aspect of ancestor; IEA electronic annotation; ISS sequence or structural similarity

Genes annotated directly (2):
- DAP (death associated protein): involved in, IBA; IEA
- SHH (sonic hedgehog): involved in, IEA; ISS

Genes annotated directly: involved in, IEA (19):
- ACVR1C (activin A receptor type 1C)
- APAF1 (apoptotic peptidase activating factor 1)
- BAK1 (BCL2 antagonist/killer 1)
- CARD9 (caspase recruitment domain family member 9)
- CASP8 (caspase 8)
- CASP8AP2 (caspase 8 associated protein 2)
- CAV1 (caveolin 1)
- CRADD (CASP2 and RIPK1 domain containing adaptor with death domain)
- DAPK1 (death-associated protein kinase 1)
- DIABLO (diablo IAP-binding mitochondrial protein)
- DIDO1 (death inducer-obliterator 1)
- FADD (Fas associated via death domain)
- FASLG (Fas ligand (TNF superfamily, member 6))
- HIP1 (huntingtin interacting protein 1)
- MAP3K5 (mitogen-activated protein kinase kinase kinase 5)
- MLLT11 (myeloid/lymphoid or mixed-lineage leukemia; translocated to, 11)
- P2RX4 (purinergic receptor P2X 4)
- PDE3A (phosphodiesterase 3A)
- SGPL1 (sphingosine-1-phosphate lyase 1)

Genes annotated directly: involved in, IBA (4):
- A0A8V0XAB0
- ANXA6 (annexin A6)
- PAWR (pro-apoptotic WT1 regulator)
- TM2D1 (TM2 domain containing 1)

Further genes annotated to more specific terms (103):
- A0A8V0XIN7
- A0A8V0XJM7
- A0A8V0ZC85
- A0A8V0ZGA5
- ACVR1B (activin A receptor type 1B)
- AEN (apoptosis enhancing nuclease)
- APOPT1 (apoptogenic 1, mitochondrial)
- ARL6IP5 (ADP ribosylation factor like GTPase 6 interacting protein 5)
- ATF2 (activating transcription factor 2)
- ATF4 (activating transcription factor 4)
- ATM (ATM serine/threonine kinase)
- ATP2A3 (ATPase sarcoplasmic/endoplasmic reticulum Ca2+ transporting 3)
- BCL2 (BCL2 apoptosis regulator)
- BCL2L1 (BCL2 like 1)
- BCL2L10 (BCL2 like 10)
- BID (BH3 interacting domain death agonist)
- BLOC1S2 (biogenesis of lysosomal organelles complex 1 subunit 2)
- BNIP3 (BCL2 interacting protein 3)
- BOK (BCL2 family apoptosis regulator BOK)
- BRSK1 (BR serine/threonine kinase 2)
- CARD8 (caspase recruitment domain family, member 8)
- CASP2 (caspase 2)
- CASP6 (caspase 6)
- CDIP1 (cell death-inducing p53 target 1)
- CEBPB (CCAAT/enhancer binding protein beta)
- CHAC1 (ChaC glutathione specific gamma-glutamylcyclotransferase 1)
- CHEK2 (checkpoint kinase 2)
- CRIP1 (cysteine rich protein 1)
- CRIP2 (cysteine rich protein 2)
- CYP1B1 (cytochrome P450 family 1 subfamily B member 1)
- DAB2IP (DAB2 interacting protein)
- DDIT4 (DNA damage inducible transcript 4)
- DDX5 (DEAD-box helicase 5)
- DNAJC10 (DnaJ heat shock protein family (Hsp40) member C10)
- DYRK2 (dual specificity tyrosine phosphorylation regulated kinase 2)
- E2F1 (E2F transcription factor 1)
- EP300 (E1A binding protein p300)
- EPHA2 (EPH receptor A2)
- ERBB3 (erb-b2 receptor tyrosine kinase 3)
- ERN1 (endoplasmic reticulum to nucleus signaling 1)
- ERN2 (endoplasmic reticulum to nucleus signaling 2)
- ERO1A (endoplasmic reticulum oxidoreductase 1 alpha)
- FAS (Fas cell surface death receptor)
- FGFR3 (fibroblast growth factor receptor 3)
- FNIP2 (folliculin interacting protein 2)
- GGCT (gamma-glutamylcyclotransferase)
- GSKIP (GSK3B interacting protein)
- HIC1 (HIC ZBTB transcriptional repressor 1)
- HIC2 (hypermethylated in cancer 2)
- HIP1R (huntingtin interacting protein 1 related)
- HIPK2 (homeodomain interacting protein kinase 2)
- HTRA2 (HtrA serine peptidase 2)
- IFI27L2 (interferon, alpha-inducible protein 27-like 2)
- IKBKE (inhibitor of nuclear factor kappa B kinase subunit epsilon)
- IL12A (interleukin 12A)
- INFG (interferon gamma)
- INHBA (inhibin beta A subunit)
- ITGAV (integrin subunit alpha V)
- ITPR1 (inositol 1,4,5-trisphosphate receptor type 1)
- JMY (junction mediating and regulatory protein, p53 cofactor)
- LAPTM5 (lysosomal protein transmembrane 5)
- LOC378902 (death domain-containing tumor necrosis factor receptor superfamily member 23)
- MCL1 (MCL1 apoptosis regulator, BCL2 family member)
- MYBBP1A (MYB binding protein 1a)
- NFKBIZ (NFKB inhibitor zeta)
- NGF (nerve growth factor)
- NGFR (nerve growth factor receptor)
- PDCD10 (programmed cell death 10)
- PDK1 (pyruvate dehydrogenase kinase 1)
- PMAIP1 (phorbol-12-myristate-13-acetate-induced protein 1)
- PML (PML nuclear body scaffold)
- PMLL (promyelocytic leukemia like)
- POU4F1 (POU class 4 homeobox 1)
- PPP1R13B (protein phosphatase 1 regulatory subunit 13B)
- PRKDC (protein kinase, DNA-activated, catalytic polypeptide)
- QRICH1 (glutamine rich 1)
- RHOT1 (ras homolog family member T1)
- RHOT2 (ras homolog family member T2)
- RNF41 (ring finger protein 41)
- RPS27L (ribosomal protein S27 like)
- SELENOK (selenoprotein K)
- SFN (stratifin)
- SIRT1 (sirtuin 1)
- SIVA1 (SIVA1 apoptosis inducing factor)
- SNW1 (SNW domain containing 1)
- STK11 (serine/threonine kinase 11)
- STK24 (serine/threonine kinase 24)
- STK25 (serine/threonine kinase 25)
- TGFB2 (transforming growth factor beta 2)
- TMEM109 (transmembrane protein 109)
- TMEM117 (transmembrane protein 117)
- TNFRSF10B (tumor necrosis factor receptor superfamily, member 10b)
- TNFRSF1B (TNF receptor superfamily member 1B)
- TNFSF10 (tumor necrosis factor superfamily member 10)
- TOPORS (TOP1 binding arginine/serine rich protein)
- TP53 (tumor protein p53)
- TP53BP2 (tumor protein p53 binding protein 2)
- TP73 (tumor protein p73)
- TRADD (TNFRSF1A associated via death domain)
- UACA (uveal autoantigen with coiled-coil domains and ankyrin repeats)
- USP28 (ubiquitin specific peptidase 28)
- VDAC2 (voltage dependent anion channel 2)
- ZNF622 (zinc finger protein 622)
